neural plate border
Danio rerio, FishEnrichr library Anatomy GeneRIF Predicted zscore

Set type: genes predicted for the term from their co-expression with genes already linked to it

Genes (32):
cdx1a, fbn3, ctnnb1, alcamb, hoxb1a, wnt5b, tfap2c, spred2b, otx2a, greb1, nkx2.7, dld, lama1, nrarpb, irx3b, gli2a, pbx4, chrd, smo, hes3, pax3b, her8a, znfl1, snai1b, hoxd4a,
cdx4, gli2b, meox1, lamb1a, crabp2b, neurog1, gli1
